Organism: Homo sapiens
Source: miEAA, miRTarBase mature

microRNAs (5):
hsa-miR-26b-5p hsa-miR-3121-5p hsa-miR-335-5p hsa-miR-5585-3p hsa-miR-570-3p

microRNA set: RBMY1F
